Organism: Rattus norvegicus
Source: Gene Ontology annotations
Aspect: biological process
Further genes annotated only to more specific terms: 2474
Evidence codes: IBA biological aspect of ancestor; IEA electronic annotation; ISO sequence orthology; ISS sequence or structural similarity

Genes annotated directly (6):
- Abat (4-aminobutyrate aminotransferase): involved in, ISS; IEA; ISO
- Adgrv1 (adhesion G protein-coupled receptor V1): acts upstream of or within, ISO | involved in, IEA; ISO
- Aff1 (ALF transcription elongation factor 1): involved in, IBA
- Chrna4 (cholinergic receptor nicotinic alpha 4 subunit): acts upstream of or within, ISO | involved in, ISO
- Pcsk1n (proprotein convertase subtilisin/kexin type 1 inhibitor): involved in, IEA; ISS; ISO
- Rest (RE1-silencing transcription factor): involved in, ISS; ISO

Genes annotated directly: acts upstream of or within, ISO (15):
Atg7, Cacna1a, Cacna1e, Cacnb4, Cacng2, Col6a1, Gba1, Gm2a, Grm7, Herc1, Kcnj8, Nkx1-1, Psap, Rogdi, Wdr19

Genes annotated directly: involved in, ISO (4):
Chmp4b, Dnajb6, Chrnb2, Kcnj11

Genes annotated directly: involved in, IEA; ISO (4):
Chrnb1, Ddo, Sarm1, Wfs1

Genes annotated directly: involved in, IEA (74):
- Cacna1d (calcium voltage-gated channel subunit alpha1 D)
- Chd7 (chromodomain helicase DNA binding protein 7)
- Olr385 (olfactory receptor 385)
- Or52a20 (olfactory receptor family 52 subfamily A member 20)
- Or52a20l1 (olfactory receptor family 52 subfamily A member 20 like 1)
- Or52ab2 (olfactory receptor family 52 subfamily AB member 2)
- Or52ab2b (olfactory receptor family 52 subfamily AB member 2B)
- Or52ab4 (olfactory receptor family 52 subfamily AB member 4)
- Or52ac1 (olfactory receptor family 52 subfamily AC member 1)
- Or52ad1 (olfactory receptor family 52 subfamily AD member 1)
- Or52ae10 (olfactory receptor family 52 subfamily AE member 10)
- Or52ae7 (olfactory receptor family 52 subfamily AE member 7)
- Or52ae7b (olfactory receptor family 52 subfamily AE member 7B)
- Or52ae8 (olfactory receptor family 52 subfamily AE member 8)
- Or52ae8b (olfactory receptor family 52 subfamily AE member 8B)
- Or52b1 (olfactory receptor family 52 subfamily B member 1)
- Or52b2 (olfactory receptor family 52 subfamily B member 2)
- Or52b4 (olfactory receptor family 52 subfamily B member 4)
- Or52d1 (olfactory receptor family 52 subfamily D member 1)
- Or52d13 (olfactory receptor family 52 subfamily D member 13)
- Or52e15 (olfactory receptor family 52 subfamily E member 15)
- Or52e15b (olfactory receptor family 52 subfamily E member 15B)
- Or52e15c (olfactory receptor family 52 subfamily E member 15C)
- Or52e18 (olfactory receptor family 52 subfamily E member 18)
- Or52e19 (olfactory receptor family 52 subfamily E member 19)
- Or52e2 (olfactory receptor family 52 subfamily E member 2)
- Or52e3 (olfactory receptor family 52 subfamily E member 3)
- Or52e4 (olfactory receptor family 52 subfamily E member 4)
- Or52e5 (olfactory receptor family 52 subfamily E member 5)
- Or52e51 (olfactory receptor family 52 subfamily E member 51)
- Or52e5b (olfactory receptor family 52 subfamily E member 5B)
- Or52e7 (olfactory receptor family 52 subfamily E member 7)
- Or52e8 (olfactory receptor family 52 subfamily E member 8)
- Or52e8b (olfactory receptor family 52 subfamily E member 8B)
- Or52h1 (olfactory receptor family 52 subfamily H member 1)
- Or52h2 (olfactory receptor family 52 subfamily H member 2)
- Or52h7 (olfactory receptor family 52 subfamily H member 7)
- Or52h9 (olfactory receptor family 52 subfamily H member 9)
- Or52i2 (olfactory receptor family 52 subfamily I member 2)
- Or52j3 (olfactory receptor family 52 subfamily J member 3)
- Or52j3b (olfactory receptor family 52 subfamily J member 3B)
- Or52k1 (olfactory receptor family 52 subfamily K member 1)
- Or52k2 (olfactory receptor family 52 subfamily K member 2)
- Or52l1 (olfactory receptor family 52 subfamily L member 1)
- Or52l1b (olfactory receptor family 52 subfamily L member 1B)
- Or52m1 (olfactory receptor family 52 subfamily M member 1)
- Or52m2 (olfactory receptor family 52 subfamily M member 2)
- Or52n1 (olfactory receptor family 52 subfamily N member 1)
- Or52n1b (olfactory receptor family 52 subfamily N member 1B)
- Or52n2 (olfactory receptor family 52 subfamily N member 2)
- Or52n20 (olfactory receptor family 52 subfamily N member 20)
- Or52n2b (olfactory receptor family 52 subfamily N member 2B)
- Or52n2e (olfactory receptor family 52 subfamily N member 2E)
- Or52n2f (olfactory receptor family 52 subfamily N member 2F)
- Or52n3 (olfactory receptor family 52 subfamily N member 3)
- Or52n4 (olfactory receptor family 52 subfamily N member 4)
- Or52n4c (olfactory receptor family 52 subfamily N member 4C)
- Or52n4d (olfactory receptor family 52 subfamily N member 4D)
- Or52n4e (olfactory receptor family 52 subfamily N member 4E)
- Or52p1 (olfactory receptor family 52 subfamily P member 1)
- Or52p2 (olfactory receptor family 52 subfamily P member 2)
- Or52r1 (olfactory receptor family 52 subfamily R member 1)
- Or52r1c (olfactory receptor family 52 subfamily R member 1C)
- Or52s1 (olfactory receptor family 52 subfamily S member 1)
- Or52s19 (olfactory receptor family 52 subfamily S member 19)
- Or52s1b (olfactory receptor family 52 subfamily S member 1B)
- Or52s20 (olfactory receptor family 52 subfamily S member 20)
- Or52s6 (olfactory receptor family 52 subfamily S member 6)
- Or52w1 (olfactory receptor family 52 subfamily W member 1)
- Or52x1 (olfactory receptor family 52 subfamily X member 1)
- Or52z12 (olfactory receptor family 52 subfamily Z member 12)
- Or52z13 (olfactory receptor family 52 subfamily Z member 13)
- Or52z14 (olfactory receptor family 52 subfamily Z member 14)
- Pax6 (paired box 6)

GO term: nervous system process
An organ system process carried out by any of the organs or tissues of the neurological system.
Identifier: GO:0050877
Synonyms: neurological system process; neurophysiological process
Parent terms: is a system process
Child terms with annotated genes: nervous system process involved in regulation of systemic arterial blood pressure (23); regulation of respiratory gaseous exchange by nervous system process (14); sensory perception (1975); transmission of nerve impulse (86); neuronal action potential propagation (12); cognition (434); neuromuscular process (214); detection of mechanical stimulus involved in sensory perception of sound (22); cerebrospinal fluid circulation (23); chemical synaptic transmission, postsynaptic (81)
